Organism: Homo sapiens
Source: Harmonizome dataset GO Biological Process Annotations 2023
Set type: biological process
Association: gene-biological process associations from curated gene annotations
Measurement: association by literature curation

Genes (50):
- BDNF (brain derived neurotrophic factor)
- CLSTN1 (calsyntenin 1)
- CLSTN2 (calsyntenin 2)
- CLSTN3 (calsyntenin 3)
- CUX2 (cut like homeobox 2)
- CX3CR1 (C-X3-C motif chemokine receptor 1)
- DLG5 (discs large MAGUK scaffold protein 5)
- EPHB1 (EPH receptor B1)
- EPHB2 (EPH receptor B2)
- EPHB3 (EPH receptor B3)
- FAIM (Fas apoptotic inhibitory molecule)
- GHRL (ghrelin and obestatin prepropeptide)
- GPER1 (G protein-coupled estrogen receptor 1)
- GPRASP3 (G protein-coupled receptor associated sorting protein family member 3)
- GRID2 (glutamate ionotropic receptor delta type subunit 2)
- IFNG (interferon gamma)
- IL1RAP (interleukin 1 receptor accessory protein)
- IL1RAPL1 (interleukin 1 receptor accessory protein like 1)
- KHDC3L (KH domain containing 3 like, subcortical maternal complex member)
- LIG4 (DNA ligase 4)
- LRP2 (LDL receptor related protein 2)
- LRRC4B (leucine rich repeat containing 4B)
- MME (membrane metalloendopeptidase)
- NAP1L1 (nucleosome assembly protein 1 like 1)
- NLGN1 (neuroligin 1)
- NLGN2 (neuroligin 2)
- NLGN3 (neuroligin 3)
- NRXN1 (neurexin 1)
- NUMB (NUMB endocytic adaptor protein)
- NUMBL (NUMB like endocytic adaptor protein)
- OPRM1 (opioid receptor mu 1)
- PTPRD (protein tyrosine phosphatase receptor type D)
- RASSF10 (Ras association domain family member 10)
- RGS14 (regulator of G protein signaling 14)
- SERPINF1 (serpin family F member 1)
- SLITRK1 (SLIT and NTRK like family member 1)
- SLITRK2 (SLIT and NTRK like family member 2)
- SLITRK3 (SLIT and NTRK like family member 3)
- SLITRK4 (SLIT and NTRK like family member 4)
- SLITRK5 (SLIT and NTRK like family member 5)
- SLITRK6 (SLIT and NTRK like family member 6)
- SNW1 (SNW domain containing 1)
- SOX11 (SRY-box transcription factor 11)
- SPEN (spen family transcriptional repressor)
- SRPX2 (sushi repeat containing protein X-linked 2)
- SYNDIG1 (synapse differentiation inducing 1)
- TGM2 (transglutaminase 2)
- TRIM32 (tripartite motif containing 32)
- WNT7A (Wnt family member 7A)
- ZNF335 (zinc finger protein 335)

Gene list: positive regulation of nervous system development
Any process that activates, maintains or increases the frequency, rate or extent of nervous system development, the origin and formation of nervous tissue. (Gene Ontology, GO_0051962)
Link: http://amigo.geneontology.org/amigo/term/GO_0051962
